# MP_ABNORMAL_AXON_MORPHOLOGY

Organism: Mus musculus
Source: MSigDB 2026.2.Mm, Mammalian Phenotype Ontology

any structural anomaly of the single process of a nerve cell that normally conducts impulses away from the cell body

Members (209):
Pycr2, Fezf2, Efnb3, Nrcam, Plec, Erbin, Six6, Psap, Qki, Nf2, Kif2a, Atm, Nfe2l2, Enpp6, Klk8, Rnf13, Mid1, Vegfa, Lpin1, Cldn11, Spg7, Atl1, Septin8, Vps54, Prph,
Lnx1, Gap43, Aga, Klc1, Agrn, Prx, Svbp, Cnp, Hspg2, Arsa, Vps35, Map1a, Zbtb18, Cntnap1, Slc25a46, Kidins220, Cntn1, Map1b, Tmem184b, Scyl1, Stmn2, Basp1, Fa2h, Zfp24, Cyth1,
Ldlr, Rhoq, Lgi3, Vcan, Mmp24, Apoe, Isl2, Ptpn13, Gpm6b, Trpv4, Pex10, Chp1, Afg3l2, Mtcl1, Gars1, Prkab1, Sacs, Gnpat, Septin7, Nefh, Pcmt1, Cd47, Efnb2, Mlc1, Ccr10,
Lama4, Clcn2, Pcdha9, Efnb1, Epb41l3, Gldn, Borcs5, Xk, Acbd5, Slc12a6, Cfap276, Nefm, Nr2f1, C1qa, Gabbr1, Mme, Lepr, Spock3, Vapb, Pura, Tubb2a, Tlr3, Ephb2, Bace1, Rapsn,
Slc1a4, Zfp106, Cers2, L1cam, Sptbn4, L2hgdh, Ppfia3, Prkd1, Khdrbs2, Lrrk2, Dnm2, Spg21, Ap5z1, Kel, Slc17a5, Dclk1, Dst, Clcn6, Als2, Cntf, Npc1, Tmem106b, Ugt8a, Tyrobp, Cmtm5,
Dhtkd1, Ecpas, Abcd2, Hspa5, Ank2, Canx, Dlg3, Man2b1, Il6, Scn1b, Nefl, Sh3tc2, Lrsam1, Tubb4a, Cacna2d2, Cd86, Snph, Mapt, Abca2, Sptan1, Eif2b5, Zic5, Hmbs, Spart, Trim2,
Fig4, Plp1, Fscn1, Clp1, 1600014C10Rik, Camsap3, Egln3, Slc17a7, Galc, Ppm1l, Pla2g6, Ank3, Pmp22, Synj1, Fgd4, Bcas1, Ephb1, Efhd1, Gan, Thoc2, Aatk, Mpz, Kif20b, Hepacam, Trim32,
Adgrg6, Pi4k2a, Ighmbp2, Ireb2, Nrdc, Mbp, Gt(ROSA)26Sor, Mag, Trap1, Hgs, Lmna, Slc9a6, Htt, Gjb1, Slc16a3, Gal3st1, Slc9a1, Ephb3, Sbf2, Epha4, Mnx1, Hapln2, Reep1, Spast, mt-Nd6,
Sox10, Nfasc, Ndrg1, Parp10, Lgi4, Cacna1a, Tlr4, Epha7, Rufy3

Exact source: MP:0005404
